# DRF-4015

Organism: Homo sapiens
Source: Probes & Drugs

Targets (7):
- GAA (alpha glucosidase): biochemical pActivity 5.75
- MAL12: biochemical pActivity 7.4
- MAL32: biochemical pActivity 7.4
- MGAM (maltase-glucoamylase): biochemical pActivity 5.75
- MGAM2 (maltase-glucoamylase 2 (putative)): biochemical pActivity 5.75
- SI (sucrase-isomaltase): biochemical pActivity 5.75
- MAL62: biochemical pActivity 7.4
